Organism: Homo sapiens
Source: Harmonizome dataset GO Biological Process Annotations 2015
Set type: biological process

Genes (8):
F2RL1 SEMA5A CARMIL1 DSTN CFL2 PLEK CFL1 PDXP

Gene list: positive regulation of actin filament depolymerization
Any process that activates or increases the frequency, rate or extent of actin depolymerization. (Gene Ontology, GO_0030836)
Link: http://amigo.geneontology.org/amigo/term/GO:0030836
